# NONHSAG012303

Organism: Homo sapiens
Source: miEAA, NPInter mature

microRNAs (20):
hsa-miR-152-3p, hsa-miR-130b-3p, hsa-miR-490-3p, hsa-miR-4676-3p, hsa-miR-424-5p, hsa-miR-485-3p, hsa-miR-212-5p, hsa-miR-892c-3p, hsa-miR-3666, hsa-miR-4295, hsa-miR-135b-5p, hsa-miR-130a-3p, hsa-miR-301b-3p, hsa-miR-129-5p, hsa-miR-876-5p, hsa-miR-454-3p, hsa-miR-149-3p, hsa-miR-301a-3p, hsa-miR-6884-5p, hsa-miR-452-3p
